# monosaccharide transmembrane transport

Organism: Dictyostelium discoideum
Source: Gene Ontology annotations
Aspect: biological process
Evidence codes: IBA biological aspect of ancestor

The process in which a monosaccharide is transported across a lipid bilayer, from one side of a membrane to the other. Monosaccharides are the simplest carbohydrates; they are polyhydric alcohols containing either an aldehyde or a keto group and between three to ten or more carbon atoms. They form the constitutional repeating units of oligo- and polysaccharides.

Genes annotated directly (2):
- DDB_G0277773 (solute carrier family 2 member protein): involved in, IBA
- symA (calmodulin-binding protein): involved in, IBA

Identifier: GO:0015749
Parent terms: is a carbohydrate transmembrane transport
Child terms with annotated genes: hexose transmembrane transport (2)
